Organism: Homo sapiens
Source: Enrichr library Rare Diseases GeneRIF ARCHS4 Predictions
Set type: genes associated with a disease
Resource: https://www.ncbi.nlm.nih.gov/gene/about-generif

Genes (200):
DOCK8, NFKBIA, NINJ1, RELB, NFKB1, SIGLEC9, PILRA, ELF4, SUSD6, CCR5, DENND2D, ARID5A, MX2, APOL3, SP100, IFI35, PIK3AP1, CYTH1, PPP1R18, TNIP3, IL10, AOAH, CASP1, GBP1, LCP2,
RHOG, OSCAR, TLR2, SIGLEC1, LILRB4, TNFRSF14, IL2RG, PRF1, IKZF1, SLC43A2, TLR8, CYTIP, PIK3R5, APOBEC3G, TICAM1, PTPRC, LPXN, GPR84, EFHD2, GBP4, BCL3, PTPN6, CD3E, ACOD1, IFIH1,
CCRL2, BTG1, EPSTI1, IRF5, TNFAIP2, ADA2, TNFRSF1B, MSC, NKG7, HLA-A, MYO9B, SLC2A6, ADORA2A, NFKBIE, TNFAIP8, LYN, SOCS1, IGFLR1, EHD1, TRIM21, ARHGAP25, RAC2, IFIT3, RASSF5, PLEK,
TRAC, MMP19, STAT5A, NLRC5, ITGAX, DTX3L, PTGS2, PIM3, STK17B, MYO1G, DOK2, LILRB1, TAP1, LAPTM5, STK4, IRF9, IL10RA, TNF, NCF2, DOCK2, CD40, LCP1, APOBR, PLAUR, PRKCH,
DDX60L, C5AR1, HLA-E, NOD2, TRIM22, CLEC2D, DHX58, CD274, ZC3H12A, SLAMF1, DUSP2, PIK3CD, LACTB, HLA-B, TRAF1, CYTH4, GPR132, RASAL3, PSD4, MAP3K8, GMIP, GPSM3, PRKCD, ISG20, APOL6,
FCER1G, FMNL1, ADCY7, IL1RN, SP110, PFKFB3, CCR1, LGALS9, RIN3, STX11, IRF1, CD80, ARRB2, NFKB2, NCKAP1L, AMPD3, SOCS3, CTSS, ICAM1, THEMIS2, LSP1, LITAF, CMPK2, CCL3L3, CD48,
IRF7, RUNX3, GBP2, SOD2, SQOR, CASP5, ARHGAP30, CCL3, PARP14, TYMP, IL27, CASP4, ZNFX1, CDC42SE1, TNIP1, LILRB3, HELZ2, JAK3, SBNO2, SLAMF7, RNF19B, LILRA6, AQP9, WIPF1, PARP12,
BCL2A1, VAV1, HCK, CD4, EMILIN2, WAS, CD53, CORO1A, AKNA, LILRB2, OASL, ADGRE2, SMAP2, ADGRE5, GRAMD1A, IRAK2, B2M, OAS2, TRIM25, SAMSN1, BATF, IL1B, FGR, SLC15A3, HCLS1

Gene set: Large granular lymphocyte leukemia
